Organism: Danio rerio
Source: Alliance of Genome Resources disease annotations
Evidence codes: IEA electronic annotation

Associated genes (1):
- tsr2 (TSR2 ribosome maturation factor): implicated via orthology, IEA based on TSR2 (Hsa)

Disease: Diamond-Blackfan anemia 14 with mandibulofacial dysostosis
A Diamond-Blackfan anemia characterized by Diamond-Blackfan anemia, bilateral microtia, and cleft palate that has material basis in hemizygous mutation in the TSR2 gene on chromosome Xp11.22.
Identifier: DOID:0111897
Synonyms: DBA14; TSR2-RELATED CONDITION
Parent terms: is a X-linked recessive disease; is a Diamond-Blackfan anemia; is a Mandibulofacial Dysostosis
